RXRA (retinoid X receptor alpha) (part 2 of 8)
Homo sapiens, UniBind robust binding sites

Method: ChIP-seq peaks with a well-placed motif match, within 1000 bases of a transcription start site; from most of the collection's experiments

Genes with a site, most supported first, continued:
AC108488.1, U91324.1, ENSG00000236008, AC093904.1, ADAM17, ENSG00000271855, YWHAQ, RRM2, DDX1, SMC6, GEN1, ATAD2B, UBXN2A, ITSN2, DNMT3A, ASXL2, OST4, EIF2B4, SNX17, ZNF513, AC104695.4, TRMT61B, MEMO1, SPAST, SLC30A6,
SLC30A6-DT, RASGRP3, RNU6-951P, SRSF7, GEMIN6, SOS1, EML4, MTA3, ZFP36L2, LINC01126, THADA, LRPPRC, ENSG00000288707, PPM1B, ENSG00000273106, ENSG00000285542, TTC7A, CALM2, ENSG00000273269, FOXN2, PPP1R21, ENSG00000272663, CHAC2, EML6, MTIF2,
REL, REL-DT, SANBR, AHSA2P, XPO1, VPS54, AFTPH, ENSG00000260101, PPP3R1, ANTXR1, PCBP1-AS1, PCBP1, SNRPG, MCEE, MPHOSPH10, PRADC1, EVA1A, SUCLG1, ENSG00000289076, AC022210.2, TGOLN2, ENSG00000290110, MAT2A, PARTICL, GGCX,
TMEM150A, POLR1A, PTCD3, MRPL35, EIF2AK3, FAHD2A, KANSL3, LMAN2L, TSGA10, TXNDC9, EIF5B, REV1, RPL31, AC016738.1, RNF149, MIR5696, ENSG00000281162, SLC67A2, TMEM182, TSLIG2, ENSG00000272994, UXS1, LIMS1, ZC3H8, ZC3H6,
RGPD8, PAX8, AC068282.2, IWS1, SFT2D3, GPR39, CCNT2, ENSG00000224043, STAM2, AC079790.2, WDSUB1, CD302, AC009961.4, LINC02478, IFIH1, CERS6, CFAP210, PHOSPHO2, ENSG00000213160, TLK1, DCAF17, METTL8, AC078883.2, HNRNPA3, AC079305.3,
MIR4444-1, PLEKHA3, ZC3H15, WDR75, ENSG00000288866, INPP1, NEMP2, NEMP2-DT, GTF3C3, FTCDNL1, C2orf69, LOC101927687, CLK1, CFLAR-AS1, CASP8, STRADB, TRAK2, ALS2, ABI2, NDUFS1, EEF1B2, ENSG00000229647, ENSG00000223725, PIKFYVE, BARD1,
SNHG31, ATIC, PECR, TMEM169, TMBIM1, TTLL4, NHEJ1, CNPPD1, ENSG00000290093, CHPF, TMEM198, DNER, FBXO36, CAB39, LINC00471, LRRFIP1, UBE2F, ING5, RBCK1, FAM110A, LOC100289473, SNRPB, UBOX5, FASTKD5, CDC25B,
PRNP, GPCPD1, MCM8-AS1, ENSG00000182621, MKKS, ESF1, NDUFAF5, LINC01431, ACSS1, ZNF337, ENSG00000226465, HM13-AS1, NOL4L, AL133343.1, MAPRE1, CBFA2T2, NECAB3, AL121906.1, PXMP4, EIF2S2, MYH7B, GSS, TRPC4AP, EIF6, RBM39,
AL035420.1, AAR2, SNHG17, PKIG, ADA, STK4, STK4-DT, DNTTIP1, ZSWIM1, PLTP, NCOA5, RNF114, ADNP, ZNF217, RTF2, RAE1, GNAS, CTSZ, PPP1R3D, MTG2, ENSG00000289537, CABLES2, OGFR, OGFR-AS1, DIDO1,
GID8, ENSG00000273154, AF124730.1, URB1, ENSG00000256073, PAXBP1, EPCIP-AS1, ENSG00000288711, CBR3-AS1, CLDN14-AS1, ENSG00000289221, HLCS, ENSG00000205622, MX1, ENSG00000227702, C2CD2, WDR4, NDUFV3, AATBC, CFAP410, AP001062.2, ENSG00000288842, DIP2A, ENSG00000289421, PRMT2,
CLTCL1, ENSG00000287146, TXNRD2, PPM1F, GUSBP11, ENSG00000290440, CHCHD10, GUCD1, KIAA1671, XBP1, Z93930.2, NIPSNAP1, NF2, ASCC2, SMTN, ENSG00000213888, DRG1, SFI1, PISD, PRR14L, ENSG00000285404, FBXO7, Z82244.2, EIF3D, ANKRD54,
MICALL1, RPL3, SNORD43, MIEF1, MRTFA, TEF, TOB2, ENSG00000289841, CYB5R3, TRCR1, ZBED4, MIR6821, TRABD, NCAPH2, LMF2, SCO2, SYCE3, BHLHE40, BHLHE40-AS1, AC026202.2, THUMPD3, AC026191.1, SETD5, CRELD1, VHL,
VGLL4, PPARG, MKRN2, RPL32, NUP210, XPC, LSM3, CAPN7, COL6A4P1, PLCL2, RAB5A, EFHB, NKIRAS1, ENSG00000265028, ENSG00000272554, TOP2B, MIR4442, CMC1, KLHL25P1, DYNC1LI1, CNOT10, GLB1, TMPPE, XYLB, WDR48,
SCN11A, AC092053.2, SLC25A38, AC104850.2, ZBTB47, HIGD1A, ENSG00000280571, C3orf86P, KIAA1143, KIF15, SETD2, ELP6, DHX30, NME6, ENSG00000289043, ENSG00000164053, AC134772.1, IP6K2, NDUFAF3, DALRD3, DAG1, MON1A, MAPKAPK3, MANF, ENSG00000288988,
RAD54L2, TEX264, LOC124906237, RPL29, WDR82, GLYCTK, PHF7, BAP1, NEK4, RFT1, ENSG00000272146, DENND6A, DENND6A-DT, PDHB, ATXN7, SCAANT1, EOGT, ENSG00000244513, C3orf38, NSUN3, DHFR2, NIT2, TOMM70, LNP1, SENP7,
GTPBP8, AC074044.1, SPICE1, ENSG00000285943, USF3, AC092468.1, COX17, CFAP91, ENSG00000285585, GSK3B, RABL3, GTF2E1, EAF2, IQCB1, PARP9, DTX3L, HSPBAP1, RUVBL1, EEFSEC, RAB7A, ACAD9, ACAD9-DT, CNBP, LOC105374101, DNAJC13,
CDV3, STAG1, NCK1, DBR1, MRPS22, COPB2, COPB2-DT, HLTF, HLTF-AS1, HPS3, WWTR1, WWTR1-AS1, ENSG00000244541, ENSG00000289005, MME, LINC02029, MFSD1, AC080013.5, IQCJ-SCHIP1, GOLIM4, AC069243.1, SKIL, RPL22L1, TBL1XR1, USP13,
FXR1, MCCC1, SNHG33, PSMD2, TMEM41A, TMEM41A-DT, TRA2B, LPP, LPP-AS2, OPA1, EEF1A1P23, LINC02028, LOC102724877, ATP13A3, RUBCN, DRC9, LMLN, ZNF721, FGFRL1, MAEA, FAM193A, ADD1, MRFAP1L1, TBC1D14, SH3TC1,
ACOX3, TRMT44, SLC2A9-AS1, QDPR, PACRGL, ATP5MGP3, SEPSECS, ENSG00000281501, ZCCHC4, SMIM20, SMIM14, SMIM14-DT, PDS5A, LINC02265, RBM47, RNA5SP160, NFXL1, FRYL, DCUN1D4, TMEM165, SRD5A3-AS1, AASDH, ENSG00000269921, PAICS, UBA6,
UBA6-DT, RUFY3, ANKRD17, CXCL8, SOWAHB, LOC101928893, ANTXR2, RASGEF1B, LIN54, MAPK10, AFF1, PPP3CA, SLC39A8, PPA2, CYP2U1-AS1, ZGRF1, LARP7, CAMK2D, EXOSC9, HSPA4L, SCLT1, C4orf33, NDUFC1, NAA15, TBC1D9,
ENSG00000273472, USP38, USP38-DT, GAB1, AC097372.1, NR3C2, SH3D19, PPID, TMEM192, DDX60L, CLCN3, AADAT, HMGB2, ENSG00000288728, SPCS3, SPCS3-AS1, ENSG00000289149, AC099343.2, CENPU, LRP2BP, ENSG00000248925, PDCD6, PDCD6-AHRR, NSUN2, SRD5A1,
TENT4A, ENSG00000250106, DAP, DAP-DT, TRIO, OTULIN, OTULIN-DT, GOLPH3, ENSG00000272086, SUB1, AGXT2, PRLR, RIMOC1, ZBTB35, TMEM267, AC114956.3, NNT, ENSG00000248092, IL6ST, IL6ST-DT, SETD9, GPBP1, ENSG00000289152, PLK2, DIMT1,
TRIM23, TRAPPC13, SHLD3, CENPH, ENSG00000280187, MRPS27, PTCD2, TNPO1, FCHO2, ENSG00000272081, NSA2, GFM2, ZBED3, ZBED3-AS1, PDE8B, SCAMP1, SCAMP1-AS1, TENT2, ZFYVE16, ENSG00000289317, FAM151B, FAM151B-DT, CETN3, CETN3-AS1, LYSMD3,
ARB2A, ARB2A-DT, AC009126.1, PAM, WDR36, AC008572.1, TNFAIP8, SRFBP1, ENSG00000197536, C5orf15, CDKL3, UBE2B, ENSG00000273345, XTBD1, CAMLG, TGFBI, HNRNPA0, ENSG00000289155, HSPA9, CTNNA1, CTNNA1-AS1, PAIP2, STING1, ANKHD1-DT, SRA1,
APBB3, SLC35A4, WDR55, RELL2, ARAP3, ENSG00000289478, DELE1, NR3C1, PRELID2, RBM27, RBM27-POU4F3, TCERG1, RPS14, ENSG00000254333, G3BP1, LOC100652758, SAP30L, SAP30L-AS1, FAXDC2, EBF1, ENSG00000288737, RPL26L1, RPL26L1-AS1, ENSG00000248996, LOC107986494,
HMGB3P22, MGAT4B, MAPK9-DT, ENSG00000250222, RACK1, ENSG00000233937, TRIM52, ENSG00000248275, LINC01011, ECI2, AL136309.4, TXNDC5, SIRT5, NOL7, ENSG00000261071, FAM8A1, ENSG00000286885, MRS2, H4C1, H4C2, ABT1, ENSG00000290032, H2BC12, ZNF184, AL021918.5,
H4C11, H4C12, ZSCAN9, ENSG00000289467, ENSG00000290051, LINC01623, TRIM27, TRIM26, HLA-E, GNL1, PRR3, MRPS18B, PPP1R10, ATAT1, C6orf136, DHX16, ENSG00000288587, DDX39B, DDX39B-AS1, NFKBIL1, ATP6V1G2, ATP6V1G2-DDX39B, VARS1, ENSG00000289637, NEU1,
WHR1, DXO, RNF5, TAP2, ENSG00000250264, PSMB9, HSD17B8, TAPBP, DAXX, NUDT3, BLTP3A, BRPF3, ENSG00000246982, C6orf89, SAYSD1, CCND3, TAF8, ATP6V0CP3, CNPY3, ENSG00000287825, KLC4, CUL9, POLR1C, VEGFA, AL136131.3,
TMEM63B, MRPL14, SLC29A1, SUPT3H, BAG2, ENSG00000226803, FAM135A, COX7A2, TTK, TENT5A, DOP1A, SNX14, SYNCRIP, SNHG5, ZNF292, LOC124901355, ANKRD6, PNISR, ENSG00000228506, ATG5, RTN4IP1, QRSL1, PDSS2, SEC63, ENSG00000272476,
CD164, AL359711.2, SMPD2, PPIL6, WASF1, CDC40, AMD1, TRAF3IP2, HDAC2, ENSG00000228624, DSE, MCM9, AL137009.1, RNF146, EPB41L2, MED23, ENPP3, CCN2, TBPL1, PEX7, ENSG00000220412, PERP, CCDC28A, CCDC28A-AS1, ABRACL,
AIG1, SHPRH, ENSG00000289851, KATNA1, LRP11, MTHFD1L, TMEM242, ENSG00000271040, TMEM181, EZR, RSPH3, TAGAP-AS1, TCP1, IGF2R, ENSG00000270419, MPC1, ENSG00000261420, AFDN, ERMARD, DYNLT2, FAM120B, DNAAF5, PRKAR1B, IQCE, RNF216P1,
RBAK, RBAK-RBAKDN, AIMP2, PMS2, AC004895.1, USP42, ZDHHC4, ENSG00000290835, MIOS, ENSG00000272894, COXFA4, AC007029.1, TMEM106B, ENSG00000271253, CRPPA, ENSG00000289109, CYCS, ZNRF2, LSM5, CDK13, ENSG00000259826, MRPS24, NIPSNAP2, CHCHD2, LOC100996437,
BCL7B, GTF2I, CCDC146, ENSG00000214439, ENSG00000291121, RSBN1L, APTR, CFAP69, ENSG00000289836, ANKIB1, KRIT1, ENSG00000285953, ENSG00000289027, BET1, SLC25A13, ARPC1B, ZNF394, ZNF3, TRIM56, FIS1, PRKRIP1, NAPEPLD, PMPCB, SYPL1, NAMPT,
NAMPT-AS1, HBP1, COG5, CBLL1, CBLL1-AS1, MDFIC, CAPZA2, WASL, WASL-DT, POT1, KLHDC10, TMEM209, MEST, MKLN1, SLC35B4, CALD1, AC083880.1, MKRN1, FAM131B-AS2, ZYX, CUL1, ZNF398, ZNF212, ZNF746, LOC728743,
ABCB8, SLC4A2, FASTK, RHEB, ENSG00000290095, LMBR1, UBE3C, ENSG00000233038, AF131216.5, ENSG00000245281, CCAR2, TNFRSF10A, TNFRSF10A-DT, CHMP7, MIR6876, KCTD9, CDCA2, ELP3, ZNF395, MAK16, TTI2, SNORD13, ERLIN2, LOC102723701, NSD3,
AC087623.2, TACC1, PLEKHA2, THAP1, ENSG00000286837, FNTA, UBE2V2, ENSG00000233858, PCMTD1, ENSG00000228801, RB1CC1, ENSG00000288818, BPNT2, PDE7A, ENSG00000272192, SGK3, CSPP1, COPS5, TRAM1, LACTB2-AS1, STAU2, IL7, ENSG00000285744, DECR1, TP53INP1,
MTERF3, PTDSS1, RNF19A, PABPC1, YWHAZ, ZNF706, KLF10, OXR1, EIF3E, TAF2, AP005717.2, MTBP, MRPL13, ENSG00000253819, ENSG00000253438, CASC11, DENND3, ZNF696, ENSG00000272172, ZC3H3, RN7SKP175, AC067930.8, LOC100310756, GFUS, FBXL6,
SLC52A2, ADCK5, SLC33A2, RFX3, ENSG00000232104, ENSG00000288963, GLDC, SAXO1, RRAGA, DENND4C, FOCAD, FOCAD-AS1, KLHL9, C9orf72, NDUFB6, APTX, UBAP2, ENSG00000288949, RN7SKP114, DCAF12, UBAP1, VCP, UNC13B, GBA2, RGP1,
SLC25A51, FRG1HP, ENSG00000285130, PTAR1, TRPM3, TMC1, RFK, VPS13A, UBQLN1, UBQLN1-AS1, HNRNPK, RMI1, TUT7, SECISBP2, FAM120AOS, PTCH1, ERCC6L2-AS1, ERCC6L2, AL133477.2, AL133477.3, CDC14B, NANS, TBC1D2, SEC61B, ALG2,
NR4A3, PGAP4, RNF20, ABCA1, SLC44A1, PALM2AKAP2, PTGR1, LRRC37A5P, HSDL2, PSMD5, C5, STOM, LOC102723324, TTLL11, PDCL, PSMB7, HSPA5, HSPA5-DT, ENSG00000229582, ZBTB43, LRSAM1, SLC25A25, CIZ1, GOLGA2, SWI5,
SPTAN1, LOC101929270, CRAT, ENSG00000204055, LOC124900275, TOR1A, GPR107, ENSG00000289226, SETX, GTF3C4, DDX31, GFI1B, NOTCH1, NALT1, PHPT1, FBXW5, C8G, TOR4A, ARRDC1-AS1, SLC25A6, AKAP17A, PHKA2, ENSG00000286724, ENSG00000289570, ENSG00000236751,
KRABD4, WDR45, ENSG00000288053, GPKOW, PHF8, LAS1L, JPX, ENSG00000274430, ENSG00000276784, UPRT, MORF4L2, ENSG00000231154, IL13RA1, RPL39, LOC107985694, RNF113A, NDUFA1, NKAP, CUL4B, MCTS1, THOC2, ENSG00000232412, ENSG00000235189, RAP2C, RAP2C-AS1,
LINC02243, FHL1, ARHGAP4, RPL10, SDF4, B3GALT6, INTS11, CPTP, RER1, TNFRSF14, ENSG00000289610, PRXL2B, ARHGEF16, TPRG1L, AL513320.1, KLHL21, PARK7, AL357140.4, AL139424.3, ENSG00000276470, VPS13D, CASP9, PLEKHM2, ENSG00000285853, SDHB,
ENSG00000290096, MRTO4, EMC1, PINK1, MIR6084, DDOST, CDC42, ENSG00000285752, ZBTB40, HNRNPR, ELOA, ELOA-AS1, PITHD1, GALE, SRSF10, MAN1C1, PDIK1L, CEP85, UBXN11, ENSG00000290006, GPN2, TENT5B, SLC9A1, WDTC1, ENSG00000224311,
MAP3K6, MED18, ENSG00000229388, EPB41, AL357500.1, MECR, MATN1-AS1, LAPTM5, PUM1, TINAGL1, ENSG00000229167, PEF1, ENSG00000235790, AC114488.3, COL16A1, AL354919.2, HDAC1, TRIM62, PHC2, ENSG00000233246, ZMYM6, ENSG00000271741, SFPQ, CLSPN, AL139286.2,
MAP7D1, THRAP3, EVA1B, MEAF6, YRDC, RRAGC, RRAGC-DT, PABPC4, LOC130932201, MFSD2A, ZMPSTE24, ENSG00000259943, ZNF684, CTPS1, SVBP, IPO13, ENSG00000288573, CCDC24, LOC107984948, BTBD19, EIF2B3, UROD, AKR1A1, GPBP1L1, POMGNT1,
STIL, FOXD2, FAF1, ENSG00000290102, NRDC, ZYG11A, ECHDC2, YIPF1, TCEANC2, TMEM59, MIR4781, USP24, ENSG00000260971, MYSM1, NFIA-AS1, TM2D1, PATJ, KANK4, ENSG00000234784, JAK1, ENSG00000288804, LEPR, SERBP1, GADD45A, LRRC40,
SRSF11, ZRANB2, ZRANB2-DT, CRYZ, TYW3, ACADM, ENSG00000230863, FUBP1, PKN2-AS1, GTF2B, GBP3, ENSG00000228175, ENSG00000225446, LINC02609, BTBD8, EVI5, MTF2, SLC44A3-AS1, ALG14, RWDD3, RWDD3-DT, AGL, SLC35A3, AC118553.1, ENSG00000283761,
TRMT13, SASS6, RTCA, ENSG00000224616, S1PR1, SLC25A24, STXBP3, CLCC1, TAF13, SORT1, AL450468.2, DENND2D, CAPZA1, MOV10, PHTF1, RSBN1, AL137856.1, DCLRE1B, AP4B1, HIPK1, HIPK1-AS1, WDR3, GDAP2, HMGCS2, RNVU1-19,
AC253572.2, RNVU1-31, NUDT17, PEX11B, GNRHR2, LIX1L-AS1, RBM8A, ENSG00000280778, ENSG00000289565, NBPF12, NBPF11, RNVU1-27, SF3B4, OTUD7B, MRPS21, MCL1, PRUNE1, MINDY1, PIP5K1A, RFX5, RFX5-AS1, S100A9, S100A6, ILF2, INTS3,
SLC27A3, CRTC2, AL358472.3, RPS27, UBAP2L, LTAP1, DPM3, MUC1, SCAMP3, HCN3, RUSC1, RUSC1-AS1, DAP3, YY1AP1, RIT1, KHDC4, LOC105371729, UBQLN4, TMEM79, SMG5, NAXE, MRPL24, ETV3, USF1, ENSG00000289121,
PPOX, ENSG00000290115, B4GALT3, SDHC, ENSG00000259788, ENSG00000234142, POGK, POU2F1, ENSG00000272205, ATP1B1, SLC19A2, Z99572.1, FIRRM, METTL18, GORAB, GORAB-AS1, FMO4, PRRC2C, PIGC, SUCO, ZBTB37, GAS5, RABGAP1L, CACYBP, LOC105371622,
SOAT1, TOR1AIP1, AL353708.3, ENSG00000226570, SWT1, TRMT1L, NEK7, DDX59, DDX59-AS1, AC103925.1, CSRP1-AS1, TIMM17A, LGR6, ENSG00000228288, AC098934.4, KLHL12, TMEM183A, BTG2, BTG2-DT, ATP2B4, AL592146.2, AL592146.1, PIK3C2B, DSTYK, NUAK2,
AC244034.2, RASSF5, C4BPB, CD34, RCOR3, NTRAS, LPGAT1, LPGAT1-AS1, PPP2R5A, LYPLAL1-DT, EPRS1, DUSP10, TLR5, TP53BP2, ENSG00000288999, NVL, EPHX1, H3-3A, COQ8A, ZNF678, SNAP47, JMJD4, C1orf35, GNPAT, FSAF1,
EGLN1, DISC1, MAP10, ENSG00000289377, ARID4B, GGPS1, LGALS8, MAP1LC3C, CEP170, ZBTB18, ADSS2, COX20, BX323046.2, DRC8, ENSG00000272195, ZNF670-ZNF695, ZNF670, SH3BP5L, MIR3124, GTPBP4, AL359878.1, IDI1, ENSG00000233117, MANCR, AL355303.1,
ENSG00000291045, RBM17, PFKFB3, PFKFB3-AS1, LOC105376387, SFMBT2, KIN, ATP5F1C, SEC61A2, SEPHS1, ENSG00000289585, RPP38, RPP38-DT, NMT2, AL358780.1, MLLT10, COMMD3, COMMD3-BMI1, ENKUR, ABI1, SVIL, ENSG00000288874, ENSG00000237797, ARHGAP12, ITGB1,
CREM, ZNF25, ZNF25-DT, ZNF239, ZNF22-AS1, ZNF22, ZNF488, MAPK8, SGMS1, CDK1, ADO, EGR2, NRBF2, CTNNA3, CCAR1, DDX50, DDX21, SUPV3L1, TYSND1, PCBD1, ENSG00000231471, DNAJC9, DNAJC9-AS1, BMS1P4-AGAP5, GLUD1P3,
BMS1P4, ENSG00000290737, CHCHD1, ENSG00000288823, NDST2, ADK, SAMD8, VDAC2, AC010997.3, PPIF, AL512662.2, PRXL2A, CCSER2, AL844892.2, RNU1-19P, LIPA, IFIT2, MIR107, MARCHF5, HHEX, RBP4, FRA10AC1, ENTPD1-AS1, LCOR, ZDHHC16,
EXOSC1, ZFYVE27, SLC25A28, ENSG00000260475, ERLIN1, OLMALINC, ENSG00000289301, NDUFB8, ENSG00000255339, MRPL43, TWNK, BTRC, HPS6, RNU6-1231P, PCGF6, GSTO1, SMNDC1, ZDHHC6, VTI1A, ENSG00000233547, ABLIM1, EIF3A, ENSG00000289126, PRDX3, GRK5,
INPP5F, MCMBP, ATE1, ENSG00000226864, RNU6-728P, PSTK, BUB3, EEF1AKMT2, ENSG00000258539, EDRF1-DT, PAOX, SIRT3, PSMD13, IFITM2, ENSG00000288681, IFITM3, AC136475.5, PTDSS2, DEAF1, EPS8L2, CRACR2B, PRADX, AC051649.1, NUP98, STIM1,
STIM1-AS1, MIR4687, TRIM21, ENSG00000291144, FHIP1B, CNGA4, CAVIN3, SMPD1, ARFIP2, TIMM10B, ENSG00000283977, TAF10, EIF3F, DENND5A, WEE1, SBF2-AS1, RNU6ATAC33P, AMPD3, ZBED5, ZBED5-AS1, LOC124902629, LINC02547, MICAL2, TEAD1, PSMA1,
NCR3LG1, AC124798.2, HPS5, TMEM86A, NAV2, LIN7C, BDNF-AS, METTL15, DCDC1, CSTF3, CSTF3-DT, HIPK3, C11orf91, LOC101929918, NAT10, COMMD9, ALKBH3, ENSG00000246250, PRDM11, PHF21A, ENSG00000289990, DGKZ, CHRM4, ATG13, HARBI1,
F2, PACSIN3, DDB2, SLC39A13, CELF1, AGBL2, CNOT12, SLC43A1, TIMM10, CLP1, ZDHHC5, MED19, TMX2, TMX2-CTNND1, SELENOH, ENSG00000254732, PATL1, MRPL16, CYB561A3, CPSF7, SDHAF2, ENSG00000256591, MYRF-AS1, MIR1908, FADS3,
AP003064.2, EEF1G, ENSG00000289562, ROM1, EML3, SNORA57, CSKMT, ENSG00000255432, C11orf98, UBXN1, BSCL2, TTC9C, NXF1, STX5, STX5-DT, RNU2-2, SNHG1, SNORD25, SNORD27, SNORD26, PLAAT3, ATL3, MARK2, CCDC88B, SF1,
ENSG00000269038, EHD1, SNX15, SYVN1, NEAT1, ENSG00000278144, ENSG00000279243, ENSG00000279093, ENSG00000290026, MAP3K11, PCNX3, BANF1, EIF1AD, SF3B2, RAB1B, ENSG00000254762, AP001107.3, B4GAT1-DT, POLD4, NDUFS8, GLTC1, TCIRG1, ENSG00000289908, ENSG00000260877, CCND1,
FAM86C1P, ENSG00000291186, LAMTOR1, AP002761.2, FAM168A, C2CD3, PPME1, PGM2L1, AP001085.1, MIR548AL, ARRB1, THAP12, GVQW3, EMSY, EMSY-DT, TSKU, AP003119.3, ACER3, RSF1, AAMDC, KCTD14, USP35, KCTD21, ANKRD42, DLG2,
PICALM, SLC36A4, TAF1D, BKGD, ENSG00000284057, FAM76B, TMEM123-DT, DCUN1D5, DDX10, PPP2R1B, AP001781.1, DLAT, PIH1D2, NKAPD1, TIMM8B, SDHD, ENSG00000255292, BCO2, TTC12, TTC12-DT, ZW10, USP28, APOA5, PAFAH1B2, ENSG00000254678,
CEP164, AP000892.1, FXYD2, SMIM35, JAML, ATP5MG, AP001267.1, ENSG00000285827, SLC37A4, ENSG00000289124, C2CD2L, USP2-AS1, HSPA8, AP000926.2, FYRD1, SPA17, SIAE, TMEM218, ENSG00000289631, STT3A, ENSG00000149557, FOXRED1, SRPRA, LINC02098, ETS1,
MIR6090, ACAD8, THYN1, SLC6A12, KDM5A, NINJ2-AS1, RAD52, ENSG00000289832, AC005293.1, CD9, PLEKHG6, GAPDH, ENSG00000269968, ING4, AC125494.1, COPS7A, AC125494.3, ENSG00000288814, TPI1, LRRC23, C12orf57, RNU7-1, U47924.2, C1RL, C1RL-AS1,
PEX5, AC018653.1, MANSC1, CDKN1B, GPRC5A, ENSG00000244573, ENSG00000290040, WBP11, C12orf60, STRAP, PYROXD1, RECQL, GOLT1B, LDHB, ENSG00000285854, ETNK1, ETNK1-DT, IRAG2, TM7SF3, STK38L, IPO8, AC012673.1, LINC00941, DENND5B-AS1, AMN1,
AMN1-AS1, ENSG00000256372, YARS2, AC087588.3, ALG10B, KIF21A, ZCRB1, LOC100419293, PLEKHA8P1, ANO6, ARID2, ENSG00000289229, AC121338.1, ENSG00000269514, RHEBL1, LMBR1L, ENSG00000258017, TUBA1A, FMNL3, SMARCD1, COX14, AC074032.1, DIP2B, TMT1A, ENSG00000289695,
SMAGP, AC068987.2, NR4A1, KRT80, ENSG00000241146, SPRYD3, SOAT2, CSAD, ZNF740, AC023509.3, ATP5MC2, HOXC10, ENSG00000251151, ENSG00000273049, ENSG00000289854, RDH5, IKZF4, ESYT1, AC034102.6, MYL6B, HSD17B6, PRIM1, R3HDM2, R3HDM2-DT, DCTN2,
METTL1, EEF1AKMT3, TSFM, LINC03235, GIHCG, KICS2, ENSG00000243024, TBC1D30, HMGA2, HELB, NUP107, LOC100507250, CPM, CPSF6, LYZ, FRS2, RAB21, TBC1D15, PHLDA1, PPP1R12A, PPP1R12A-AS1, LIN7A, ACSS3, METTL25, CCDC59,
BTG1, ENSG00000245904, ENSG00000257252, MIR5700, NDUFA12, SNRPF, SNRPF-DT, IKBIP, APAF1, ENSG00000257489, GOLGA2P5, GAS2L3, TTC41P, TXNRD1, ALDH1L2, WASHC4, POLR3B, TMEM263, ENSG00000257221, CORO1C, USP30, ACACB, FAM222A, GLTP, AC007834.1,
ANKRD13A, ENSG00000280426, PPTC7, PHETA1, TMEM116, HECTD4, OAS1, OAS2, DRC10, TPCN1, MED13L, AC004263.2, RNF10, LOC128071547, MLEC, SPPL3, CAMKK2, ENSG00000286586, AC084018.2, PSMD9, ENSG00000256950, AC069503.4, LINC02985, DIABLO, DENR,
MPHOSPH9, SBNO1, MIR8072, RILPL2, CCDC92, ZNF664, ENSG00000274874, SCARB1, PUS1, ENSG00000255992, CHFR, ENSG00000236617, ZNF140, CRYL1, LATS2, ENSG00000230641, LNX2, ENSG00000186184, ENSG00000289302, ENSG00000237879, N4BP2L2, RFC3, SPART-AS1, EXOSC8, ENSG00000215483,
FOXO1, WBP4, VWA8, VWA8-AS1, DGKH, DNAJC15, ENSG00000289852, GTF2F2, LCP1, RUBCNL, ESD, NUDT15, AL161421.1, CDADC1, ENSG00000288743, CAB39L, SETDB2, PHF11, KPNA3, AL136301.1, TRIM13, MIR3613, AL137060.3, FBXL3, MYCBP2-AS1,
ENSG00000289878, TGDS, GPR180, IPO5, FARP1, STK24, ENSG00000224418, ENSG00000285448, ENSG00000280734, TM9SF2, ENSG00000203441, TMTC4, BIVM, ARGLU1, ENSG00000272274, LIG4, ABHD13, ENSG00000289010, CARS2, ING1, AL442128.2, TMEM255B, CHAMP1, TEP1, PNP,
RNASE4, HAUS4, MIR4707, THTPA, DHRS4L2, RNF31, PSME2, ENSG00000259529, TM9SF1, ENSG00000288820, CIDEB, LTB4R2, ENSG00000258655, CFL2, SRP54, NFKBIA, SLC25A21, SLC25A21-AS1, LOC112268136, RN7SL1, LRR1, SOS2, MAP4K5, ATL1, PYGL,
ENSG00000258503, CDKN3, PELI2, AP5M1, EXOC5, ACTR10, PSMA3-AS1, TIMM9, KIAA0586, LRRC9, AL133299.1, PCNX4, PCNX4-DT, PPM1A, HIF1A, ENSG00000258777, MTHFD1, ENSG00000234911, RAD51B, ZFP36L1, ACTN1, SUSD6, SIPA1L1-AS1, ZFYVE1, PSEN1,
ACOT2, ZNF410, COQ6, FAM161B, ABCD4, NEK9, AL049780.2, TMED10, AL691403.2, ENSG00000289340, FLVCR2, LINC02289, POMT2, STON2, PSMC1, ENSG00000275198, CALM1, ENSG00000287663, GPR68, ATXN3, AL049839.3, PAPOLA, ENSG00000260806, WARS1, WDR25,
LOC124903386, LINC00239, AL118558.3, ENSG00000289482, MOK, ANKRD9, TRMT61A, ENSG00000260285, PPP1R13B-DT, MTA1, MTA1-DT, NSMCE3, TJP1, ARHGAP11B-DT, ARHGAP11B, MTMR10, ENSG00000259720, KLF13, SLC12A6, AQR, GPR176, ENSG00000259409, CCDC9B, RMDN3, ENSG00000251161,
MGA, MAPKBP1, LOC105370792, HAUS2, LRRC57, ENSG00000285942, CDAN1, TMEM62, TUBGCP4, ZSCAN29, TP53BP1, ELL3, B2M, TRIM69, AC051619.6, AC051619.7, AFG2B, ENSG00000179362, BLOC1S6, ENSG00000260170, DUT, DUT-AS1, SHC4, EID1, SECISBP2L,
GABPB1, GABPB1-IT1, ENSG00000244879, USP8, ENSG00000273674, AP4E1, DMXL2, TMOD3, ARPP19, RAB27A, PIGB, PIGBOS1, ALDH1A2, ENSG00000289948, ADAM10, ENSG00000286897, ENSG00000240163, ANXA2, CIAO2A, CLPX, SNORA24B, SLC24A1, INTS14, ZWILCH, RPL4,
AAGAB, IQCH, RNU6-1, CALML4, LRRC49, CT62, CD276, CYP1A1, AC105020.6, SNX33, LOC101929408, HMG20A, PEAK1, IREB2, ST20-MTHFS, ENSG00000288604, TLNRD1, LOC105370921, WHAMM, ENSG00000260608, UBE2Q2P1, LINC00933, ZNF592, AKAP13, ENSG00000259699,
BLM, CRTC3-AS1, FES, HDDC3, PRC1, AC106028.2, NR2F2, TTC23, MEF2A, TM2D3, ENSG00000289028, DECR2, CAPN15, ENSG00000277142, RAB40C, WDR24, CIAO3, UNKL, MAPK8IP3, MRPS34, EME2, RNPS1, ENSG00000260778, ABCA3, ABCA17P,
LOC101929566, FLYWCH1, IL32, LINC00921, ENSG00000290183, ZNF263, ZNF174, ZSCAN32, LINC01569, PAM16, CORO7-PAM16, CDIP1, NUDT16L1, ENSG00000140650, SOCS1, AC026401.1, COQ7, COQ7-DT, SYT17, ACSM3, REXO5, DCUN1D3, LYRM1, ENSG00000291073, ENSG00000258186,
UQCRC2, AC092119.2, TNRC6A, AC133552.5, ZKSCAN2, ZKSCAN2-DT, ATXN2L, AC145285.3, TUFM, MAZ, MVP, CDIPT, CDIPTOSP, AC120114.2, MAPK3, ZNF48, ITGAL, ZNF785, AC093249.2, ENSG00000280211, CTF1, FBXL19, FBXL19-AS1, FUS, PHKB,
ITFG1, ENSG00000245694, MT1F, HERPUD1, DOK4, ADGRG3, KATNB1, MMP15, CFAP20, SLC38A7, PDP2, CBFB, RNU1-123P, ATP6V0D1, ATP6V0D1-DT, ENKD1, C16orf86, GFOD2, NUTF2, AC020978.4, PLA2G15, CYB5B, DDX19B, CMTR2, LOC102723786,
DHX38, TXNL4B, ZFHX3, AC009053.2, PDPR2P, MLKL, CFDP1, AC009163.7, TMEM170A, ENSG00000261717, KARS1, ENSG00000166848, MON1B, WWOX, MAF, DYNLRB2, ENSG00000259867, LINC01227, GCSH, ENSG00000260643, ENSG00000284512, PKD1L2, GAN, ENSG00000289067, COX4I1,
EMC8, FBXO31, ZFPM1, ZC3H18, ENSG00000289151, ENSG00000197912, RPL13, ENSG00000200084, CDK10, LINC02166, MC1R, PITPNA-AS1, AC130343.2, MIR22, OVCA2, AC090617.10, TSR1, ENSG00000289388, RAP1GAP2, EMC6, TAX1BP3, HASPIN, UBE2G1, ARRB2, CXCL16,
ZNF594, ZNF594-DT, SLC2A4, NEURL4, ENSG00000224647, TMEM102, CHRNB1, KDM6B, CYB5D1, NAA38, CHD3, PER1, RANGRF, AC135178.4, SCO1, ADPRM, ENSG00000230647, UBB, SNORD49A, DRG2, FLII, PRPSAP2, B9D1, AKAP10, SPECC1,
WSB1, MIR4522, KSR1, TNFAIP1, IFT20, TLCD1, AC010761.6, FAM222B, DHRS13, ENSG00000263709, SSH2, NSRP1, AC104984.2, hsa-mir-423, MIR423, MIR3184, UTP6, SLFN5, AC022916.1, ENSG00000267321, AP2B1, PIGW, MYO19, GGNBP2, MLLT6,
AC006449.2, PSMB3, CDK12, ERBB2, GRB7, MSL1, WIPF2, SMARCE1, AC073508.3, KRTAP2-3, STAT5B, MLX, TUBG1, RETREG3, AC100793.2, VPS25, BECN1, MIR6781, ENSG00000267340, LOC124904138, WHSC1L2P, LSM12, ATXN7L3, UBTF, GFAP,
PLCD3, MAP3K14, WNT3, AC068234.3, TBKBP1, PNPO, ENSG00000234494, NFE2L1, NFE2L1-DT, HOXB3, AC103702.1, ATP5MC1, UBE2Z, ENSG00000248278, AC009720.1, ACSF2, ABCC3, AC005920.4, MSI2, ENSG00000279069, LOC124904154, TRIM37, LOC124904039, MIR4729, DHX40,
CLTC, AC091271.1, TUBD1, RPS6KB1, USP32, LIMD2, STRADA, PSMC5, FTSJ3, SNORD104, SNHG25, SNORA50C, ENSG00000281311, POLG2, GNA13, RGS9, AC007448.5, PITPNC1, NOL11, AC005332.1, ARSG, SLC16A6, VCF1, MTNAP1, CDC42EP4,
RPL38, RAB37, JPT1, ERLN, GALK1, H3-3B, CYGB, MGAT5B, TMC6, ENSG00000267737, SOCS3, SOCS3-DT, USP36, TIMP2, ENGASE, AC116025.2, BAIAP2, ENSG00000185168, ENSG00000279692, ACTG1, SLC25A10, P4HB, PCYT2, MAFG-AS1, FASN,
AC124283.1, TYMS, ENSG00000176912, ENSG00000177337, LINC00667, ENSG00000264575, AP001496.2, MTCL1, NDUFV2, ENSG00000265257, ENSG00000288939, MPPE1, AP001269.4, IMPA2, PSMG2, CEP76, SEH1L, CEP192, ENSG00000266969, ENSG00000267239, LDLRAD4, RNMT, MIMS1, ZNF519, GREB1L-DT,
SNRPD1, RIOK3, NPC1, TTC39C, ENSG00000265888, RNF125, ENSG00000263917, RNF138, ENSG00000265008, DTNA, ZNF397, RMP24, ENSG00000278986, EPG5, HDHD2, SKA1, ENSG00000289868, C18orf54, STARD6, ATP8B1-AS1, ENSG00000267396, KDSR, KDSR-DT, SERPINB8, LOC105372165,
RTTN, LOC105372180, ZNF407, ZNF236, ATP9B, MADCAM1, TPGS1, ENSG00000266933, FSTL3, ARID3A, ENSG00000279753, ABCA7, POLR2E, PWWP3A, DAZAP1, RPS15, REEP6, PCSK4, UQCR11, ENSG00000267059, AC012615.1, MKNK2, DOT1L, PEAK3, MIR7850,
ZNF554, ZNF555, NFIC, CACTIN, TJP3, APBA3, DAPK3, YJU2, ENSG00000280247, MPND, SH3GL1, NDUFA11, VMAC, ENSG00000267314, ENSG00000267740, GTF2F1, ENSG00000214347, MIR6790, KHSRP, C3, ELAVL1, MIR4999, RAB11B, RAB11B-AS1, MARCHF2,
HNRNPM, ENSG00000279827, NFILZ, ZNF558, MBD3L1, AC008734.2, ENSG00000196605, SHFL, ANGPTL6, S1PR2, MRPL4, ICAM1, ICAM4, RAVER1, ICAM3, KRI1, CARM1, SMARCA4, ENSG00000267082, ENSG00000267174, RAB3D, RGL3, ECSIT, ACP5, ZNF627,
ZNF823, ZNF700, ENSG00000267179, TNPO2, PRDX2, THSD8, DNASE2, AC020934.2, GCDH, CALR, RAD23A, GADD45GIP1, LYL1, NACC1, STX10, ZSWIM4, MISP3, ASF1B, ADGRL1-AS1, ADGRL1, ENSG00000266913, ADGRE5, PKN1, NDUFB7, RAB8A,
FAM32A, ENSG00000289333, TMEM38A, MYO9B, PGLS, PGLS-DT, CCDC124, PIK3R2, ENSG00000268173, LSM4, PGPEP1, ATP13A1, ENSG00000266904, ZNF56P, ZNF253, LINC00662, LINC02987, POP4, C19orf12, ENSG00000289030, AC008738.1, PEPD, SCGB2B2, ZNF302, ENSG00000279329,
ZNF181, AC020910.5, GRAMD1A, ENSG00000269303, USF2, HAMP, RBM42, LIN37, HSPB6, ENSG00000267786, ZNF529, ZNF529-AS1, ZNF790, ZFP30, ENSG00000267375, MIR4530, FBL, PSMC4, AKT2, PLD3, C19orf47, SERTAD3, SERTAD3-AS1, NUMBL, COQ8B,
RAB4B, ENSG00000171570, CCDC97, LOC105372401, TMEM91, DMAC2, AC243960.3, ENSG00000289298, RPS19, ZNF574, ENSG00000289115, ZNF526, ERF, PAFAH1B3, PRR19, MEGF8, PHLDB3, ZNF221, ZNF223, ZNF224, ZNF227, ZNF180, PVR, ENSG00000252200, ENSG00000236807,
LOC124900431, BCAM, ZNF296, VASP, OPA3, FBXO46, ENSG00000267395, DMPK, SAE1, CARD8, CARD8-AS1, SYNGR4, TMEM143, CYTH2, LOC105372430, BCAT2, NUCB1, SNRNP70, PPFIA3, C19orf73, DKKL1, FCGRT, LOC105372435, PNKP, ATF5,
NUP62, VRK3, ACP4, ZNF649, ZNF611, MYADM, ENSG00000228323, LENG1, PPP1R12C, AC010327.8, UBE2S, ZNF579, ZNF524, FIZ1, ZNF581, ZNF805, ZNF416, ZNF530, ZNF552, ZNF587B, ZNF8-ERVK3-1, ZNF8-DT, ZNF8, ZSCAN22, LOC105372480,
ENSG00000268230, RPS5, MIR4754, ZNF584, ENSG00000232098, AC012313.9, CHMP2A, RPL23AP79, EIPR1, TRAPPC12, RNASEH1, RNASEH1-DT, ENSG00000286905, ENSG00000289136, RSAD2, ENSG00000236790, ENSG00000290023, RDH14, LAPTM4A, ENSG00000223734, SDC1, PUM2, LDAH, APOB, DNAJC27,
DNAJC27-AS1, ENSG00000224220, HADHA, HADHB, AGBL5-AS1, AGBL5, PREB, NRBP1, GCKR, CCDC121, GPN1, SUPT7L, SLC4A1AP, WDR43, YPEL5, LCLAT1, LTBP1, STRN, NDUFAF7, CEBPZ, RMDN2, ATL2, MAP4K3, MAP4K3-DT, SPTBN1,
CFAP36, PPP4R3B-DT, PPP4R3B, PNPT1, BCL11A, USP34, USP34-DT, LOC107985767, ENSG00000289855, EHBP1, AC012368.1, PELI1, ENSG00000288932, ENSG00000288986, LOC105369167, RN7SL635P, PNO1, DNAAF10, ANXA4, GMCL1, C2orf42, TIA1, PCYOX1, TIMCC, AC022201.2,
ANKRD53, SPR, CCT7, ENSG00000257800, MOB1A, WDR54, ENSG00000159239, C2orf81, AC005041.3, DOK1, MRPL19, CAPG, VAMP5, ST3GAL5, ENSG00000266931, ANAPC1P2, AC092651.3, EIF2AK3-DT, DUSP2, STARD7, ENSG00000204685, SNRNP200, TMEM131, INPP4A, UNC50,
COA5, MGAT4A, LIPT1, ENSG00000273155, MITD1, MRPL30, NPAS2, ENSG00000289077, TBC1D8, CNOT11, RFX8, MAP4K4, ENSG00000289167, IL1R1, IL18R1, SULT1C2, ENSG00000259863, MTLN, BUB1, LOC105373554, POLR1B, CKAP2L, IL1RN, ENSG00000226856, STEAP3,
TMEM37, LIMS2, WDR33, UGGT1, ENSG00000289982, PTPN18, FAM168B, LINC03124, HNMT, LINC01931, LOC105373682, RBM43, NMI, ARL5A, GPD2, MARCHF7, AC009961.1, BBS5, ENSG00000251569, SP5, ITGA6, ATF2, MIR933, AC096649.1, PRKRA,
SESTD1, ITPRID2, NUP35, CAVIN2, ENSG00000233766, PGAP1, COQ10B, MOB4, SGO2, BZW1, BZW1-AS1, CASP10, BMPR2, CARF, WDR12, RAPH1, KLF7, MIR7845, CREB1, CCNYL1, PLEKHM3, IDH1, LANCL1, TNS1, AAMP
